PFOCR Pathway Figure Associations 2023
Organism: Homo sapiens
Source: Harmonizome

## PMC2712099__F2
The aryl hydrocarbon receptor (AHR) signalling pathway (Pathway Figure Optical Character Recognition, )
Genes: AHR, AHRR, ARNT

## PMC2896660__F2
Placing datasets into a functional context using pathway analysis (Pathway Figure Optical Character Recognition, )
Genes: APP, EMB, MB, RPS24

## PMC1952636__F9
Beta-Arrestin-mediated B1-adrenergic receptor transactivation of the EGFR confers cardioprotection (Pathway Figure Optical Character Recognition, )
Genes: EGFR, GRK5, HBEGF, SRC

## PMC1297683__F3
Final network resulting from applications of our integration method to the 18 types of evidence for yeast galactose utilization and a set of network analysis tools (Pathway Figure Optical Character Recognition, )
Genes: GALT, LAP3, MALL

## PMC1069556__F6
Effect of NS5A on the Beta-catenin signaling pathway (Pathway Figure Optical Character Recognition, )
Genes: BAD, GSK3B, TEF

## PMC2707271__F5
Proposed mechanism for MAP4K3 cell death signaling (Pathway Figure Optical Character Recognition, )
Genes: BAD, BAX, MAP4K3

## PMC2696319__F1
Sites of mutation which can result in activation of the Raf>MEK>ERK pathway (Pathway Figure Optical Character Recognition, )
Genes: BRAF, KIT, LYN, SRC

## PMC2694804__F2
Summary of the pathways transduced by the primary cilium (Pathway Figure Optical Character Recognition, )
Genes: PDGFA, PDGFRA, SHH, SMO, VANGL2

## PMC2408406__F1
Microvasculature in the pathogenesis of inflammatory bowel disease (Pathway Figure Optical Character Recognition, )
Genes: CD40, PC, TLR4, TLR5

## PMC2935201__F3
Platelets, Petechiae, and Preservation of the Vascular Wall (Pathway Figure Optical Character Recognition, )
Genes: BDNF, EGF, EGFR

## PMC3135645__F1
Coordinated regulation of p53, target of rapamycin (TOR), and insulin/insulin-like growth factor 1 (IGF-1) pathways (Pathway Figure Optical Character Recognition, )
Genes: IGF1, MDM2, PDK1, PTEN, RHEB

## PMC2878012__F5
Model for the role of SQSTM1 in regulating the integrity of the Keap1-Nrf2 cell defense pathway (Pathway Figure Optical Character Recognition, )
Genes: CUL3, KEAP1, SQSTM1

## PMC2952389__F1
Outline of T-cell development pathway from bone marrow to the thymus (Pathway Figure Optical Character Recognition, )
Genes: BCL11B, CD4, CD44, CD48, RUNX3, TF

## PMC2990406__F8
A previously unknown miR-290-dependent pathway controls DNA methylation via Rbl2 and affects telomere integrity and telomere-length homeostasis (Pathway Figure Optical Character Recognition, )
Genes: DNMT3A, DNMT3B, RBL2

## PMC2905036__F3
Schematic diagram depicting the molecular mechanisms by which inflammation activates hepcidin transcription in the liver (Pathway Figure Optical Character Recognition, )
Genes: BMP6, IL6, SMAD1, SMAD4, SMAD5, STAT3

## PMC1878539__F1
Unchecked thrombin is bad news for troubled arteries (Pathway Figure Optical Character Recognition, )
Genes: APC, TF, TFPI

## PMC2725207__F3
Tale of two tails: Activation of DNA damage checkpoint kinase Mec1/ATR by the 9-1-1 clamp and by Dpb11/TopBP1 (Pathway Figure Optical Character Recognition, )
Genes: RFC2, RFC3, RFC4, RFC5

## PMC3058986__F8
Possible role of RACK1 in VEGF/Flt1-induced cell migration (Pathway Figure Optical Character Recognition, )
Genes: FLT1, PIGF, RAC1, RACK1, VEGFB

## PMC3056800__F7
Deep sequencing of the Camellia sinensis transcriptome revealed candidate genes for major metabolic pathways of tea-specific compounds (Pathway Figure Optical Character Recognition, )
Genes: AIDA, ASL, GC, GDA, GMPR, GMPS

## PMC2900214__F6
Genome Erosion in a Nitrogen-Fixing Vertically Transmitted Endosymbiotic Multicellular Cyanobacterium (Pathway Figure Optical Character Recognition, )
Genes: GALT, PTS, SDHA, SSB

## PMC1174965__F4
Regulation of lipopolysaccharide (LPS) signaling by suppressor of cytokine signaling 1 (SOCS1) (Pathway Figure Optical Character Recognition, )
Genes: IFNG, IRF3, MYD88, SOCS1, STAT1, TRAF6

## PMC1768457__F1
CD14/toll-like receptor 4 (TLR4) intracellular signalling complex (Pathway Figure Optical Character Recognition, )
Genes: CD14, GPI, LBP, MYD88, TLR4, TRAF6

## PMC2861185__F2
Models of the Hippo pathway in Drosophila and mammals (Pathway Figure Optical Character Recognition, )
Genes: CCN2, LATS1, LATS2, MST1, TAFAZZIN

## PMC1421310__F1
High-Throughput Drug Screening of the DPC4 Tumor-Suppressor Pathway in Human Pancreatic Cancer Cells (Pathway Figure Optical Character Recognition, )
Genes: SMAD1, SMAD2, SMAD3

## PMC3248879__F4
In silico analysis and gene expression studies suggests functional coupling between FTO and the BDNF/NTRK2-signalling pathway (Pathway Figure Optical Character Recognition, )
Genes: BDNF, CEBPB, EGR1, EGR2, FOS, FTO

## PMC2867239__F5
The Primary Cilium as a Hedgehog Signal Transduction Machine (Pathway Figure Optical Character Recognition, )
Genes: DYNC2H1, SAG, SHH, SMO

## PMC2013735__F4
GenMapp pathway showing the impact of 1 week of STZ-DM on transcription in pathways related to cytokines and the inflammatory response (Pathway Figure Optical Character Recognition, )
Genes: ENAH, GEM, GNAT2, WAS

## PMC2772702__F6
The PI3k/Akt signaling pathway depicting the possible sites of action by the PI3k inhibitors LY294002 and wortmannin and the Akt inhibitors Akt-VIII, Akt-V, and Akt-IV (Pathway Figure Optical Character Recognition, )
Genes: C2, MTOR, PDK1

## PMC1409799__F4
MAPK signaling pathways (Pathway Figure Optical Character Recognition, )
Genes: MID2, RET, SELL

## PMC1326326__F3
Proposed regulation of Cdc25A at the G1 and intra-S-phase checkpoints (Pathway Figure Optical Character Recognition, )
Genes: ATM, ATR, CDC25A, CDK2

